# subtelomeric heterochromatin formation

Organism: Arabidopsis thaliana
Source: Gene Ontology annotations
Aspect: biological process
Evidence codes: IEA electronic annotation

The compaction of chromatin into heterochromatin at the subtelomeric region.

Genes annotated directly (1):
- HAG2 (histone acetyltransferase of the GNAT family 2): involved in, IEA

Identifier: GO:0031509
Synonyms: chromatin silencing at telomere; heterochromatic silencing at telomere; subtelomeric heterochromatin assembly; subtelomeric silencing; telomere chromatin silencing; Telomere Position Effect
Parent terms: is a constitutive heterochromatin formation
